MYOG (myogenin)
Homo sapiens, ChEA3 tissue library, breast

Content: genes co-expressed with the factor in samples of this tissue

Co-expressed genes (300):
UBTFL9, DCUN1D3, WNT3, GPR85, BCDIN3D, RP11-113I24.1, RNASEH2B, PPM1N, RP11-43P5.1, CNKSR2, GRM3, MTHFD2P1, EFR3B, SCUBE1, PAK3, PCNX2, LRRC37A, PTGIR, SENP2, TIAL1, CELF4, GABBR2, ELAVL3, TOX4, ERCC4,
FAM76A, SYT14, RPGRIP1, TTC39C, PDGFA, ZNF578, ZNF280B, ZNF527, HMGN1P14, EMX2, SLX4IP, AC091493.1, LRTM1, TRIM72, MIA2, TIMM50, CTD-2369P2.10, SULT1A1, PGBD4, SDC3, TTLL5, GPLD1, RIC8B, FMR1, MINAR2,
DAW1, ENOX1, KIAA1210, ZSWIM1, KLLN, LMO3, FAM110B, RNF150, SRGAP2B, COLEC12, SUZ12P1, MON1B, CCBE1, SLC30A7, LCOR, CELF5, COA6, SIAE, ZNF70, ZC2HC1C, B3GALT1, GSTT4, RP11-93O17.2, GPATCH2, GBP1P1,
RPS3AP46, ETFBKMT, TRIM38, DPF3, STK33P1, ABC7-42418200C9.1, MCOLN3, OAZ2, TNFRSF13C, BROX, OPRK1, LANCL3, PCDHB1, PPIE, SLC30A4, DPP6, CHST5, CYCSP35, ANKS1B, AC073055.2, GPR35, ZNF333, GPALPP1, FGF8, FOXF2,
NIFKP4, BAG4, AC008914.1, CACNA1A, ALG14, STXBP4, RSRC1, AC004945.1, FGF18, RP11-15B24.5, PTCH2, CNGB1, RP11-324F21.1, TSPY12P, PPIL6, MIR9-1HG, TSPY23P, GCM1, MYO9A, RP11-395C17.1, WDR36, FABP5P3, ZNF462, RPGRIP1L, ZNF736P3Y,
GNPTAB, RP11-473P24.2, ZNF66, MARK2P11, FANK1, AC006335.6, HAUS5, MIR1915HG, RBMY2YP, FBXL17, SYCP3, LL22NC03-23C6.15, DISP2, NDP, GRIA4, H3P41, PDE11A, TSPAN7, NHLRC2, TTI2, RP11-844G16.1, SFI1, TRIM41, RP11-385M4.2, SEC63P2,
CEBPZOS, RP11-654C22.1, PNRC2P1, AC007322.7, ACVR2B, RP4-562D20.2, TBR1, ZNF268, HNRNPA1P54, AC010141.6, RBPJ, DR1, RAB2B, NDUFB4P7, CCR4, NEFLP1, IL5RA, MCRIP2P2, NPM1P32, SLC25A48, ZNF886P, ZNF506, RP11-373F14.2, USF1, USP9YP9,
ZNF688, PDLIM2, RP11-393I23.3, RP11-109F19.1, COX6B1P7, AL139333.1, AC005626.3, GSG1L, ISCUP1, IGHVIII-67-3, ACTG1P19, ENO1P1, SELENOWP1, RANP2, RP11-1O2.2, TRIM60P11Y, OFD1P16Y, LLNLF-187D8.1, SLC3A1, AC068044.1, TSPY22P, RNY4P13, DNAJB5P1, HAGH, FOXP2,
LILRB1, ZNF286B, IGLJ5, ELOA3P, MRPS23, BCORP1, TSPY17P, BTG4P1, CDKL1, ZC3H11D, RP4-655C5.7, USP9YP12, ST8SIA1, ZNF100, RPLP1P13, FBXL18, RP11-108F14.1, AC073476.1, C16orf54, KRASP1, RP11-160K17.1, CH17-223I5.10, RP11-822P1.1, MTND3P3, RP11-31A23.1,
AP000567.27, PGAP1, WI2-2221J1.1, TSPY18P, TSPY19P, USP9YP8, TRIM60P5Y, OR8I4P, AC009491.1, TRBV22OR9-2, USP9YP30, RP11-19P22.3, ZSCAN5A, AC010086.5, ARID3A, SERAC1, USP9YP18, RP11-467N20.11, CTA-21C21.1, CAGE1, GU182353.5, RBMY2UP, AC087651.1, DLGAP5P1, USP9YP20,
RP11-213L8.1, RP11-441G8.1, CTC-550B14.10, AC017019.1, CLUHP1, RP11-932O9.3, ABC12-47043100G14.2, AC005042.1, AC006499.9, AC007742.3, AC008622.1, AC008641.1, AC010518.2, AC011380.1, AC012363.1, AC016734.1, AC018902.1, AC022210.1, AC026449.1, AC055866.1, AC069499.1, AC073130.2, AC098784.1, AC104581.1, AC105009.1,
AL135842.1, AL138751.1, AL158839.1, AL356135.1, AP001888.1, CDY17P, CH17-184J24.2, CH17-184J24.3, CH17-184J24.4, CH17-220P3.1, CH17-220P3.2, CH17-220P3.3, CR759815.1, CR847794.1, GPM6BP1, GPM6BP2, GU182354.3, GU182358.3, HSFY6P, HSFY7P, HSFY8P, IGHD1-1, IGHD1-14, IGHD1-20, IGHD1-26
